microRNA set: positive regulation of meiotic nuclear division (GO:0045836)
Species: Homo sapiens
Database: miEAA, GO Annotations indirect mature

microRNAs (2):
- hsa-miR-7-5p
- hsa-miR-21-5p
